# ATOH8 (atonal bHLH transcription factor 8)

Organism: Homo sapiens
Source: GTRD 20.06
Method: at least one ChIP-seq meta-cluster of the factor in the promoter, -1000 to +100 bp from the transcription start site

Bound genes (60):
SH3TC1 EPOR MDS2 DEPP1 CHD3 AC015813.1 AC097713.1 SIX5 MIR7-3HG SNAP25-AS1 IL34 TBC1D10A PDXK EHD1 CBFA2T3 STRN4 SMAD1 CHRNA1 ENSG00000202360 BIN1 MICAL2 ENSG00000254979 AC073283.2 RASGRP3 RALB
ZNF491 RDH5 FHL3 AL512652.1 IFFO1 NDST1 TRBV27 RN7SKP11 CUEDC1 SLC67A1 AC011731.1 CNOT3 MRPL34 MIR7-3 AC114489.1 MIDN BCAR1 PPP1R18 RNA5SP60 ENSG00000224086 RNA5SP152 Y_RNA SVOP AKAP13 SSTR5
GNA15-DT GTF3C1 HYAL2 HTR5A AC108134.3 GLRA1 XRCC2 MGLL OGDH SSTR5-AS1
